# SeSAME syndrome

Organism: Homo sapiens
Source: Enrichr library Rare Diseases AutoRIF Gene Lists
Set type: genes associated with a disease
Resource: https://amp.pharm.mssm.edu/geneshot/

Genes (13):
AQP2, AVP, CLC, DCT, HNF1B, KCNJ10, KCNJ16, MAGI1, MECP2, NEDD4, SLC12A1, SRC, TRPM6
